Organism: Schizosaccharomyces pombe
Source: Gene Ontology annotations
Aspect: molecular function
Evidence codes: IBA biological aspect of ancestor; IEA electronic annotation

Genes annotated directly (2):
- SPOM_SPBC19C7.11 (ClC chloride channel): enables, IEA
- SPOM_SPBC887.02 (ClC chloride channel): enables, IEA; IBA

Further genes annotated to more specific terms (1):
- vhc1 (vacuolar membrane cation-chloride cotransporter Vhc1)

GO term: chloride transmembrane transporter activity
Enables the transfer of chloride ions from one side of a membrane to the other.
Identifier: GO:0015108
Synonyms: chloride ion transmembrane transporter activity
Parent terms: is a monoatomic anion transmembrane transporter activity
Child terms with annotated genes: chloride channel activity (1); chloride:monoatomic cation symporter activity (1)
